Gene list: negative regulation of triglyceride metabolic process
Species: Homo sapiens
Database: Harmonizome dataset GO Biological Process Annotations 2023
Description: Any process that decreases the frequency, rate or extent of the chemical reactions and pathways involving triglyceride, any triester of glycerol. (Gene Ontology, GO_0090209)
Link: http://amigo.geneontology.org/amigo/term/GO_0090209
Set type: biological process
Association: gene-biological process associations from curated gene annotations
Measurement: association by literature curation

Genes (9):
GPLD1, APOC3, SIRT1, SIK1, FBXW7, SORL1, SREBF1, PLIN5, CIDEC
